positive regulation of protein kinase A signaling (GO:0010739)
Rattus norvegicus, miEAA, GO Annotations indirect mature

microRNAs (1):
- rno-miR-30e-5p
